# endopeptidase activator activity

Organism: Aspergillus nidulans FGSC A4
Source: Gene Ontology annotations
Aspect: molecular function
Evidence codes: IEA electronic annotation

Binds to and increases the activity of an endopeptidase.

Genes annotated directly (3):
- ANIA_01104 (mitochondrial-processing protease subunit alpha): enables, IEA
- pup3 (proteasome core particle subunit beta 3): enables, IEA
- pre1 (proteasome core particle subunit beta 4): enables, IEA

Identifier: GO:0061133
Parent terms: is a peptidase activator activity; is a endopeptidase regulator activity
